Gene set: glrx
Organism: Homo sapiens
Source: Harmonizome dataset GeneRIF Biological Term Annotations
Set type: biological term
Association: gene-biological term associations from literature-supported statements describing functions of genes
Measurement: association by literature curation
glutaredoxin (thioltransferase). This gene encodes a member of the glutaredoxin family. The encoded protein is a cytoplasmic enzyme catalyzing the reversible reduction of glutathione-protein mixed disulfides. This enzyme highly contributes to the antioxidant defense system. It is crucial for several signalling pathways by controlling the S-glutathionylation status of signalling mediators. It is involved in beta-amyloid toxicity and Alzheimer's disease. Multiple alternatively spliced transcript variants encoding the same protein have been identified. [provided by RefSeq, Aug 2011] (NCBI Entrez Gene Database, 2745)

Genes (2):
FLT1, GLRX
